Compound: SPICLOMAZINE
Species: Homo sapiens
Database: Probes & Drugs

Targets (4):
- BACE1 (beta-secretase 1): biochemical pActivity 5.18
- CYP1A2 (cytochrome P450 family 1 subfamily A member 2): biochemical pActivity 5.5
- CYP2D6 (cytochrome P450 family 2 subfamily D member 6 (gene/pseudogene)): biochemical pActivity 6.2
- LMNA (lamin A/C): biochemical pActivity 5.0
